Da neurogenesis, Brain
Homo sapiens, singleCellBase

Papers: Single cell transcriptomics identifies stem cell-derived graft composition in a model of Parkinson's disease
Tissue: Brain

Markers, PMID 32415072 (4):
- OTX2 (orthodenticle homeobox 2)
- LMX1A (LIM homeobox transcription factor 1 alpha)
- NR4A2 (nuclear receptor subfamily 4 group A member 2)
- FOXA2 (forkhead box A2)
